Disease: acute porphyria
Species: Rattus norvegicus
Database: Alliance of Genome Resources disease annotations
Description: A porphyria that has symptom abdominal pain, has symptom neuropathy, has symptom autonomic instability and has symptom psychosis.
Identifier: DOID:3133
Synonyms: acute porphyrias; hepatic porphyria
Parent terms: is a porphyria
Child terms with annotated genes: hereditary coproporphyria (1); erythropoietic protoporphyria (6); porphyria cutanea tarda (7); acute intermittent porphyria (2); variegate porphyria (1); hepatoerythropoietic porphyria (1)
Evidence codes: IEA electronic annotation; IEP expression pattern

Associated genes (2):
- Alad (aminolevulinate dehydratase): implicated via orthology, IEA based on ALAD (Hsa)
- G6pd (glucose-6-phosphate dehydrogenase): marker, IEP PMID:23390166

Further genes annotated to more specific terms (15):
Fech, Alas1, Cpox, Uros, Ppox, Urod, Gstm1, Abcg2, Cyp1a1, Hfe, Clpx, Cyp1a2, Gstm2, Hmbs, Alas2
